# OVOL3 (ovo like zinc finger 3)

Organism: Homo sapiens
Source: ChEA3 tissue library, endocrine glands
Content: genes co-expressed with the factor in samples of this tissue

Co-expressed genes (300):
PPM1AP1, AC079325.5, AC004980.10, CSAG4, THAP12P3, MIA, CTB-16J4.1, SPATA31F1, CSAG1, CD300C, RP11-385M4.3, ZNF844, GUCY2F, RP11-1149M3.2, MAGEA5P, CTD-2619J13.1, GPR142, RP11-50D9.4, AKAP17BP, LRIF1, CTD-2561J22.2, HEPACAM2, MEX3D, RP13-228J13.8, KCNG2,
WDR49, RP11-468O2.1, ODC1, LRRC66, ADCY10, PAGE2, MARK2P17, OR9A1P, CH507-236L23.2, CH507-338C24.2, RP11-753G20.2, TAF9, RP11-14I17.1, RP13-228J13.6, C2orf66, WNT16, AC009541.1, ATP5PD, ZNF367, RP1-142F18.2, HDGFL1, RP11-234B24.5, SOCS4, VGF, CTD-2114J12.1,
OR2B2, C9orf153, PLSCR2, YWHAG, RRAGD, ILRUN, ONECUT2, LINGO3, CDK2, RPS2P1, ZNF887P, OR2W6P, MAGEA2B, TMEM38A, MCM7, CTC-429C10.7, MTAPP1, NUP58, E2F1, SSMEM1, CTD-2525I3.8, MAGEA2, RAB8B, RP11-1070B7.2, CFHR3,
PPP1R15A, CD300LB, ZFYVE1, NEU1, CABLES2, IQCB2P, HSPH1, GLA, RP3-406C18.2, RP11-382M14.1, OR2W2P, HSPA6, OR11M1P, LAMP2, OR9A3P, TUBB2A, GLULP6, CLIC2, GPNMB, CTD-2410N18.5, GPC5, YES1, ZNF473, MAGEC2, ZNF680P1,
RHEB, CKAP2P1, UBTFL1, EZH2, INSYN2A, BAZ1B, SHOX2, DPPA2P2, YBX1, VCX3A, VDAC1P12, RBM24, HAUS2, ZBTB11, RP5-966M1.4, RSPH4A, KCNS1, ULBP3, CATSPERD, RP11-1E1.2, ZNF35, ERF, INTS2, HASPIN, ADAM11,
PSEN1, EIF5P1, MEP1B, RCOR1, TET3, WDR76, TOX4, LSMEM1, ZNF878, GJC2, CDC25A, MAP7D2, RP11-346J10.3, LYPD1, CLNS1AP1, OSTM1, VDAC2P4, MAGEA12, OR2B6, LRRC3B, PEX13, TAS2R3, AL022344.2, KLHL15, TWF1P1,
CLDN19, RHOQP1, NCR3LG1, PRR35, AC004980.7, PNP, HACD2, TMPOP2, CTB-118P15.3, CEND1, AC004985.12, HSPA1B, SLC6A8, HSP90AA6P, DNA2, XKR6, TOR1B, ZNF317, RP11-330M2.4, SGPP1, C4orf46, AOC2, ZNF433, OR2L1P, CYP7A1,
TFAP2E, FRAT2, ATAD5, CHAF1A, RP11-400G3.5, HRK, MTPN, RP11-1365D11.1, KYAT1, RBL1, APC2, ZNF625-ZNF20, PNRC2P1, MTND4P32, RAX, CHRM4, EIF4A2P2, MTND5P26, CACTIN, VN1R80P, RPL21P121, MEX3C, RP11-374I15.1, NFKBIB, ARL13B,
SOWAHD, POM121, VCX3B, RLF, RP11-22N12.2, ATAD2, OR2W4P, PVR, AC011933.2, AMD1, MCM10, AC009022.1, CNTNAP4, HMGB1P14, CTD-2540L5.9, SPATA31F2P, AMH, RRN3, PVRIG2P, PPM1D, GAPVD1, PRL, NUFIP2, FRG2B, CTD-2666L21.2,
NUP153, HIF1A, MEX3B, RNF114, IL23R, RBBP4, GPR3, AKR1D1P1, HNRNPCP7, FERMT2, DTL, TYW1B, AC016772.4, CYCSP4, RPL24P4, ZNF300, TMEM38B, IFRD1, MAGEA3, RP11-814E24.1, ALKBH1, FBXO33, EAF1, PPT1, YTHDF2,
OVGP1, ATP6V1D, TXNL4B, TWSG1, GHC-602D8.2, CCDC17, ARL5B, BRI3, GNRH1, AC018638.1, KIF24, CDC42, WDR47, RFLNB, TLCD3A, PRPF38AP2, USP36, TET1P1, FOXD1, SCML1, FANCA, PAGE5, RASAL2, SMCR8, TOP3A,
LY96, ELL, DONSON, REM2, SLC7A5P2, MXD1, STMN1, CBL, AC073091.2, TAF5, ZNF443, GARRE1, ZNF441, BAZ1A, RAD18, SEC61A2, ZNF695, TFRC, LRTM3, KPNA4, OR9A4, POLR3D, ZNF787, TGM6, MAP3K19
